Organism: Homo sapiens
Source: Enrichr library PFOCR Pathways 2023
Set type: genes read from a pathway figure of a published paper
Resource: https://pfocr.wikipathways.org/

Genes (20):
- ACVR1 (activin A receptor type 1)
- BMP4 (bone morphogenetic protein 4)
- BMP7 (bone morphogenetic protein 7)
- CDH1 (cadherin 1)
- FGF10 (fibroblast growth factor 10)
- FGF18 (fibroblast growth factor 18)
- FGF8 (fibroblast growth factor 8)
- FGF9 (fibroblast growth factor 9)
- FGFR1 (fibroblast growth factor receptor 1)
- FGFR2 (fibroblast growth factor receptor 2)
- GRHL3 (grainyhead like transcription factor 3)
- IRF6 (interferon regulatory factor 6)
- MSX1 (msh homeobox 1)
- PAX9 (paired box 9)
- SHH (sonic hedgehog signaling molecule)
- SPRY2 (sprouty RTK signaling antagonist 2)
- TGFB1 (transforming growth factor beta 1)
- TGFB2 (transforming growth factor beta 2)
- TGFB3 (transforming growth factor beta 3)
- TGFBR3 (transforming growth factor beta receptor 3)

Set: PMC6398499 F2
Study: PMC6398499
